Gene set: Infralimbic area, layer 1
Species: Mus musculus (genes given as human orthologs)
Database: Harmonizome dataset Allen Brain Atlas Adult Mouse Brain Tissue Gene Expression Profiles
Set type: tissue
Association: gene-tissue associations by differential expression of gene across tissues
Measurement: gene expression by in situ hybridization

High expression (1443):
NUDT15, SLCO1A2, NHLRC3, SARS2, UXT, R3HDML, GEMIN6, TDRD6, SHMT2, SMCO2, FAT4, NEIL2, TICAM1, ADAMTS13, CST6, DMGDH, COX7A1, KCNG2, NEUROG2, CLEC4A, P2RY14, SEC61B, XIRP1, ZFP2, CDKN2A,
NBEAL2, AMBP, NUBPL, KIAA0040, PTER, RAPSN, LOC100505767, BST1, FBXL7, RBM45, SLC1A7, CPSF4L, BARD1, PPP1R35, MCTP1, CSN3, BDP1, LRRC19, ENDOG, PPP3R2, FIGLA, MOV10L1, HOXB4, SELPLG, NUP210L,
TBC1D12, PCDHA2, PPP1R3B, DDR2, KIF4A, ERICH3, TECRL, S100A4, GXYLT1, LYZL1, RORC, RHOH, BIVM, CFAP20DC, TCHP, HLA-A, GPAT3, TNFSF13B, SMPX, VPS26B, MCOLN1, STX7, VWF, POLR1H, WDR27,
A3GALT2, KCNK4, GPRC5A, WDR45, NXPE4, SFRP4, SCRN3, ZBED5, TP53I13, RANBP17, KLHL42, ORMDL2, SLC7A7, SIRPB1, DSG1, VAMP5, OR51D1, GPRC6A, ALDOB, TCEANC, ANKFN1, VAC14, SRPX, APOF, RAD23B,
MAPK1, SLC66A1, TBC1D5, IL1A, PRDM1, NHLH1, MMP21, NCCRP1, MYOT, C1orf52, WDR25, PPP6C, GDPD4, LY9, CAPSL, NMNAT1, IPO5, FER1L5, ACO1, HIGD1C, RIMBP2, MAMSTR, E4F1, CD48, MARCHF1,
CHRNG, C18ORF21, ITGAD, DNMT3L, LRP4, NLGN3, SLC38A5, HPSE2, AKAP7, SCAMP5, ASTL, MTMR6, PLD4, HOXD13, GHRL, KCNH6, FGR, CDH13, PIN1, SCN3A, DDX50, TRMT1L, RAB11FIP3, SMYD1, BRPF3,
CERS3, SSMEM1, PLPP5, TEX9, STXBP5, HELT, CLDN9, RDH12, IGBP1, KMT2E, TMEM221, MYO3A, LMX1B, SPATA25, KYAT1, SLC3A2, CDC14B, DCST1, SRD5A2, IL36A, FBXO47, SLC44A5, COPZ1, MIPOL1, LRCH4,
NMUR2, WDR20, PM20D2, NLGN1, KANK1, TESPA1, BMP2K, GLT8D2, OTUB2, RTN4IP1, CACNA1S, FXR2, CCNYL1, PCDHGB1, HSPG2, DXO, SAFB, OR7C1, DNAJC19, ANKRD17, DUOX1, ZMYM2, TOMM40L, RALGAPB, TDRD7,
SPRED2, ATL1, GABPA, SLC22A6, NME6, WDR83, ADAM15, LYZL4, ENTPD8, OR8H1, CHD9, RASL12, CIB4, HSPBP1, DYNLL1, L3HYPDH, ZNF365, ARHGAP42, ANKRD39, SPRED1, NIPSNAP1, BCL2L13, ZNF444, FMO2, NHP2,
SH2D6, MAP4K1, MRPL11, AMTN, AIPL1, SRSF9, FCN1, MFGE8, MARCHF11, AP5B1, IGSF8, SLC22A2, KLHL32, P3H2, SUN3, CHEK1, LYPLAL1, FCER1G, MICAL2, SLC9B1, RAD52, SLC43A3, USP37, TYW5, WDR70,
UBD, VPS33A, CLDN19, CEACAM20, GADD45G, IFI16, SNTG1, DDX3Y, UGT2A1, MATN2, IKZF4, PNPLA5, MRPL41, CHAC1, OIP5, MARK3, DDX18, TMEM63C, FAR1, GPR141, SLC19A3, PHKA2, SMC4, GALNT7, LOC102723899,
PIP5K1A, CFAP299, C9orf43, BFSP2, SULF2, UBE2U, SLC25A21, ATP6V0E2, SHLD1, TPD52, ZNF394, HS1BP3, TRMT10A, ABR, GSDMA, COX15, SLC25A14, UVSSA, ANGPTL3, TOM1L1, RAB44, WNT5A, ANKRD1, ZNF786, STAT2,
ART3, KIAA0753, BCORL1, RAPGEF5, DLC1, MRGPRD, CENPO, CABIN1, UBR3, SYCP3, RAB8B, VPS4B, SH3GLB2, AFG1L, CREG2, GK5, TNIK, FBXO4, CMTM2, CSNK1G1, PTPN1, TBK1, BTG2, SLC12A1, RAC3,
GPBP1, GIMAP8, AQP8, ZNF778, DNAL1, ADAM7, ELP4, TPO, RIC8A, SLC35D1, NAPEPLD, RNASE1, ADCK5, SMYD3, TRMT1, GK2, CHRNE, CCER1, YPEL4, IGSF1, DHFR, MYO1A, ZNF420, GPAT2, RAB3A,
CATSPERD, AMPD1, TMEM106B, KRT17, OTC, C7, SAPCD2, CCDC146, ELOVL7, VPS36, TEKT3, RAC1, SPOCK1, TFEC, UBE2E3, DNM1, RAB33A, OSBPL11, MTM1, EPCAM, IDS, NOL4, ADAM10, MRNIP, AP1M2,
DENND1A, AHDC1, UBA1, ABCB11, C5orf46, CLDN7, PLCH1, C1QTNF6, TFPI2, DYDC2, KIF24, CD177, DESI2, DUT, SF3B2, SLC35A3, SQLE, MIXL1, MPC2, GATA5, OR52L1, PSMB4, FOXI1, ASPM, SLC2A8,
NCKAP1L, CHMP6, KIFBP, TNMD, TRAPPC3L, FCHO1, PGLYRP3, TENT5D, POLR1D, ZFAND5, CCDC175, ARMC8, DYTN, NIPAL3, PLIN3, TRMT44, MYRFL, KCND1, TRIM27, ALKBH1, CFAP58, GLB1L3, SH3TC2, PTX3, ADIPOQ,
CDKN3, OR1L6, TMEM114, DTNA, PJVK, TGDS, KLHL22, ALPK3, OR4K5, SLX9, INTS12, IRAK1BP1, PEDS1, PDE8A, PSMB6, PPP1R11, TOMM40, IFT54, SCP2D1, FXYD4, PUM1, EVA1C, DCAF7, FSCN2, PIGG,
PIERCE1, SSPN, B3GNT8, PNPLA1, ASIC3, SIRT7, BACH2, HOXD4, TAF6L, ENPP4, NFAT5, BAHCC1, RPAIN, UPK3B, FMN2, NSUN3, ZNF266, CLMB, SOX6, CR2, FABP6, C9orf152, COL7A1, COG3, TAS2R13,
SP4, COCH, PCDHGA11, MAPK8IP3, LZTR1, HOXC9, IQCK, EGR2, HNRNPK, INHBC, PRKCE, PCBD1, OR52I2, SLC25A38, PTPRK, SLC35D2, TRIM32, SP6, KLHL18, KRT82, MAPK12, NOM1, NAGK, CHN1, MADD,
TSHR, RPF2, ATP6V0C, DNA2, BAIAP2L2, GPR183, SMIM23, DDIT3, RHOT2, CYP2C9, SENP2, EXOC3L4, TBX22, GRAMD2A, RTF1, DIO3, RBFOX2, SAMD12, NAT8B, PTPMT1, ARL16, PRF1, SERPINI1, CYB5R2, KCNJ3,
TBC1D30, DCX, MED30, RINT1, ASCC3, PKD1L1, UQCR11, CLCN2, KNL1, RIPOR1, CDK13, STAT4, DHRS4, SMARCAD1, LOXL3, RASAL1, NIN, MBD4, PLOD2, PEX12, TUBAL3, CRKL, ANGPTL4, C5orf63, TFAP2E,
LRIT1, CERCAM, RAB6B, ZDHHC18, PRNP, STEEP1, PRKACB, GRK5, ARHGEF28, HILPDA, CUEDC1, PXYLP1, OAZ1, PIK3R6, ALDH3A1, NEK6, PMPCA, DOCK8, TMEM250, NAA15, MTMR4, SH2D7, SLC49A4, DLL1, OR52B2,
IHO1, UBE2D3, WDR47, GUF1, AGL, CHST15, TRUB2, MAP2K4, EDIL3, HMGN1, PTX4, WIF1, SMIM7, FBXW7, BAK1, CSPG5, NOXRED1, SFMBT2, LRMDA, SERPINB13, TPR, PPM1H, PCDHA13, SOX17, NAA25,
CRELD1, ZFYVE26, GDPGP1, EXT2, GJB4, TEX26, ZHX3, SNAPC4, MTARC2, MPZL3, RNF138, TRAPPC6A, FOSB, SMAD2, SLC6A14, KCNG3, KLHL25, ARHGAP1, MEMO1, CLDN8, SLC45A2, CHD1, COL6A1, HOXA6, BTAF1,
CNTN5, FBXL14, LACTB2, HNRNPAB, UFL1, PLXNA2, LAMP2, C11orf58, PKP4, SMIM24, MEA1, TPRG1, FBXO25, AGMO, WIPF2, C4orf17, USP51, TENT4B, STRA13, ABCA8, CDK10, TSSK2, GABRR2, HAT1, GCAT,
WDR59, MCL1, BBX, INSC, DECR2, ITGB3BP, ATG9B, LANCL2, COX7B, CLIP1, BHLHE23, LRRC30, MRPL4, TSGA13, GABBR1, NR1H4, EPHA3, SLC27A3, AKAP14, KIAA0825, COL4A5, ERI1, TBC1D14, NIPA2, HIVEP2,
FSCN3, LIPT1, ANKDD1B, PCDHA1, TIMM13, ZNF502, IGF1, KIFC2, EXD2, LDB1, PI4K2B, CIMIP5, DHX9, FCRL5, PSMD2, PSMD11, RPL7L1, MORN5, MAPRE3, NFXL1, ELF3, MFSD2A, MTMR12, FGF21, RPS6KA2,
PDHA1, CLK4, NR2C2, FAM217B, OR4B1, RAD18, TBC1D21, FHOD3, DENND1C, NPC1L1, FBRSL1, OR4E2, IQCE, JAK1, SHC4, UMPS, CPLX3, TMEM95, ASB12, OLFM1, MMP20, TMEM64, LARGE2, QRFPR, HEATR5B,
TCTN2, ITPA, ALPK1, ARMC10, CDH17, EPHX4, DYNLT2B, UBE2O, DMRTA1, ZNF639, DMXL2, LDLRAD3, CDC37, FGF4, IQCF1, KALRN, ALDH1A3, CRABP1, OR4K2, CRYBB3, WIPI2, ACTBL2, LAMC1, PDLIM1, GZMA,
CFAP184, ARFIP1, PSMA8, ACVRL1, OSGEPL1, HINT3, ZC3H11A, VDR, SYT17, ELP1, CATSPERB, ZFP28, GPAT4, MTFP1, CD84, AVL9, RPS17, KIF17, CHRM1, FUT7, TRMT13, GPR26, CTDSP2, IL36R, PITPNM2,
CD80, PIGX, MEI1, EIPR1, TMEM62, MIA, HSP90AB1, CHMP2A, COLEC10, CNTNAP4, DUSP2, GALNT4, PADI4, RTL1, SBF1, ARID5A, CLCN1, CACNB3, TMEM185B, FAM180A, NEK9, NMNAT2, RTN4RL2, HIVEP3, CDAN1,
DEDD, MLANA, CD274, GLTPD2, TAFA4, PCGF6, SLC22A1, SYNE4, EIF4B, OR4K1, UTP4, TRHDE, CDH16, LDLRAD4, KCNMB2, CTTNBP2NL, METAP1, KPNB1, TAAR6, RXFP1, UMODL1, FANCD2, FCAMR, HAS2, ETS2,
RIPOR3, RPL35, BLOC1S3, HADH, AKNA, GTPBP4, TPPP, TNNC1, LINS1, EGFL6, TRMT2B, WHR1, CDA, DUSP7, SEMA4D, HACL2, CLEC1B, MBNL2, CD2BP2, GNL2, CD180, YY1, NDUFAF8, POLE, TCEAL7,
MAN1C1, KIF21B, FANCM, PTPRH, LTBP1, PLPP4, DDN, MIER1, RPE, TRANK1, B3GNT3, DDX42, DCSTAMP, SLC39A2, SLC26A6, CDC27, HTR5A, BPIFA2, TLK1, SLC25A34, SHISA7, LTK, OR5AR1, SLC35F5, OR1L8,
UTS2B, VWA5A, FREM2, ABHD8, KNTC1, AFDN, CRY1, C6orf15, KCNK9, MAPK10, MYH10, MCFD2, C19orf53, HACE1, RAPGEF1, OR56A4, RBM6, MUC13, MCOLN3, SYF2, VCL, ADGRF4, ZBTB33, DNTTIP2, SLC60A1,
OR1N2, BPIFA1, CCDC159, ZPR1, RPL15, C11orf91, CLCA4, KCNH3, DNAJC11, CSMD1, ARL14, ATM, PPIB, YWHAG, ZP3, NTN4, DHX57, CFLAR, FGF5, LRP6, CSNK1A1, AGO1, ZKSCAN2, DHX16, SDHB,
LPAR3, SYNGR1, KANK3, RANBP9, LDHC, PRR16, FGFBP1, USP22, TM9SF3, KIF16B, PLA2G6, TP53, KDM5B, PHRF1, USP15, C9orf40, AANAT, KRT5, MRPL50, CAP2, ZC4H2, KCNH7, COX19, EPB41L2, DISP3,
NME8, RNF103, KCNT2, RPL3L, DIS3L2, EMC2, SUPT6H, CHSY3, ATG4A, PPP1R12A, KIRREL2, CUZD1, LINGO1, FTCD, POLR3H, SP7, ETFBKMT, VPS8, PSME4, GSX2, MMP17, IBSP, PGPEP1, CXXC1, IER5L,
ZSCAN21, TRIM31, SEMA4C, YBX3, ZNF408, TIA1, PXK, PPP2R3A, RAD51, MLLT11, HTR2B, RIPK2, SWI5, CES5A, SERPINE1, UPF3A, UNC93A, IL5, POLR2F, BCL2A1, FAM32A, NUDT3, IDO2, LIPF, AMN,
FAM234B, FAIM2, EGR1, NEDD1, E2F4, URM1, CACNG1, NFIB, FHL2, LSP1, KCTD4, LIMS1, CADM1, PNP, MATN3, NDUFB9, DMTN, NOTO, KAT7, FIS1, FAM110D, PLEKHA5, IVNS1ABP, MYH13, TMEM126A,
MAEL, ZBTB26, GRP, MAP2K2, CD2, FEM1B, MATCAP1, SPPL3, RASEF, KCTD20, ATP6V1A, SEMA3A, NEU1, MSS51, CEP89, PLCB1, PFKFB1, PRSS12, DHDH, PNRC1, SLC25A29, EIF2S1, TBC1D24, ADCK1, NAPA,
OR7C2, GRIP1, SSU72, ZNF664, MBIP, SLC13A2, TRIB1, POP5, SLC37A4, UCHL3, OTULINL, FAM220A, TERF1, EEF1A1, CEP112, ELL2, CCN3, PADI1, TNFAIP8, CNIH2, ISY1-RAB43, PLS1, DOCK5, CYSLTR2, ATXN1,
GFRA2, DDX6, TAS2R10, GATA6, TWF1, ANKRD33B, STK32C, SLC36A4, H2BW2, RRM1, CNTNAP3, NDST3, C1QTNF3, MRPS34, CA1, HEMGN, MBOAT2, RPS6KA4, TNFRSF10A, LZTS3, USP43, CACNA1E, TMED9, LTC4S, ABI1,
SKP2, C4orf50, AGPAT2, CYB5A, PCDH18, F7, VPS54, KAT2A, LAS1L, WDR64, TNS2, PDCD6, CRIP1, SLC24A4, GTF3A, EXOC5, CDKN2B, SCOC, LGALS3, CSGALNACT1, HFE, CYP2C18, ISLR2, H4C16, GNL3,
H3C15, SENP3, SRSF10, RAB11FIP4, TNS4, SLC4A7, FERD3L, SCHIP1, AK5, SPINK8, C4orf46, PSMD12, RPL27A, GUCY2D, NRROS, SERPINA5, MED28, POLA1, PSMC2, ILK, HIVEP1, NALF1, PIF1, ZNF865, PDGFC,
SALL4, ZCCHC17, EFCAB6, TNRC6B, TLR7, RBM19, MMD, INTS8, SLC9A3, HDGFL3, ADRM1, C18orf32, OR6K2, PPP1R16A, SETDB1, ASF1B, INTS10, NR0B2, GRB2, UTP25, SLC23A3, CHID1, IL4I1, GOLGA4, FRAS1,
FCRLA, SELENBP1, RBBP6, RAB27B, FRMPD4, IYD, PPT1, TMEM232, HES1, RGS14, MNX1, ITGAM, LGR6, OGFOD2, SRCAP, LPAR1, SBK3, AGBL4, NLN, C1D, TSACC, SPIRE1, CCDC60, SAR1A, RNF34,
SPAG5, CACNA1H, ITIH1, PRSS21, TSPAN8, PDE7A, USP39, TEAD4, TAS2R31, LNX2, MRGPRX3, ICA1L, HECTD4, SERAC1, PGAP1, BDNF, ELFN2, UTP15, CLP1, EPHB6, AFF1, STXBP5L, INHA, GON4L, GARS1,
SORBS3, SOAT1, RSPO1, BCL11A, RGS9BP, WBP11, ADAMTS5, ARPC5, SHC2, GDA, KLHL34, APBA2, CHRNA2, CXCL12, TRAPPC12, GSTM4, EMSY, LBX1, LOC730159, ANKEF1, TFR2, OTOS, PLPP7, PDIA6, KCND3,
SBNO1, SEC11A, ZMYND15, VMAC, PIM3, ASTN1, FERMT3, STRN, GRK3, CDK5RAP1, CDYL2, CDT1, PDE5A, SUGP2, TJP2, FAM216A, POLR2J, KCNMB4, PCSK5, NPPC, FAM135B, ABHD5, MACO1, CIMAP1C, ZNF169,
E2F5, CDH12, C20orf173, RLIM, GHDC, HNRNPH2, RUFY4, CCL5, ZDHHC11, ANKS3, PDCD4, CNR1, NOS3, MXD3, COLEC12, PLEKHG5, SIAH1, CREBBP, DMRT1, DPY30, DPP4, TMEM215, RB1CC1, ZNF804B, YIPF1,
KMT5B, PRPSAP1, BBS1, RNF215, ETNK1, HPRT1, PHYH, HLTF, IPO9, ZPBP, ABCC5, NID1, BRD10, WFIKKN2, PRRG1, HCCS, BMP3, TNRC6C, USP42, MAN1A1, CPSF1, CCL13, CDK9, CSNK2A2, ATAD1,
ERCC8, NXPH2, ROGDI, RIMS4, ZNF622, MAP3K2, CACTIN, GPR12, NSG2, RAP2B, PTDSS1, CFAP97, CDK2AP2, TMEM181, PATE2, ANO2, TM4SF5, TAS2R42, DHX40, CIDEA, FOXK1, MRE11, SIX6, SETBP1, CNRIP1,
C12orf57, ATP6AP1, TPP2, KIAA2013, KTI12, MEGF9, PJA1, CTSA, DGKD, TXNRD2, CD226, CCDC66, NMRK2, RNASE9, EMP1, AGPAT4, EIF5A, SOX11, RPRD1A, GPRIN1, CTRC, ROCK2, MTF2, TAS1R3, PROS1,
PNMA2, TBR1, NLRP9, FEZ1, P4HTM, UGT2A3, REG1B, NUP188, MED14, UNC45A, SLC5A2, H1-8, PLEKHH2, PPP1R37, SLC71A2, SERPINF2, NUMBL, UQCC2, ZNF354B, PTP4A3, LEO1, SMARCA4, ITM2C, PSRC1, ARMC2,
ABCC9, BECN1, ARPC1A, ST7, JADE2, TSPAN5, TBX10, ARRDC5, SPATA19, SLC38A9, IFT52, CLIP2, COL23A1, CRYM, TCF15, TRMT10C, PTPRT, IFNGR2, GSTP1, CGGBP1, PUDP, GSK3B, ZFP62, ZBTB1, CBX6,
PEX11B, PABPC4, ATOH1, P3H4, BUB3, TNF, KDM3A, ANTXRL, RAPGEFL1, ACOT1, POLE4, USF1, PLB1, MEIOC, NUP205, DCTN6, GPATCH2L, PSME3

Low expression (182):
NKAPL, MRGPRF, SPZ1, ATP6V1G3, PLA2G5, APOL6, GPLD1, TEN1, CABP4, ARHGAP9, SLA2, TNNT3, MCAT, DELE1, GFI1, SLC30A8, NKAIN1, SDSL, SNX31, KRT16, USH1C, STAT5B, FOXD2, UBE2D2, PDCD1LG2,
FDXR, AMDHD1, BOLA3, LSM14B, MTUS1, ECM2, RNF14, POU2AF1, FKBP7, ST6GALNAC1, SLITRK6, VSIG8, SUN5, COX6B2, CACHD1, SNED1, TIE1, ANK1, CLEC6A, ANXA10, A4GNT, PLK1, SLC25A20, KIF9, LCP1,
METTL15, POU4F2, ROMO1, P2RY2, LIPK, PPP1R14D, LOC100652824, MAPKAPK3, GFRA4, KRT27, SPINK5, PRODH2, KLB, IL33, HTRA2, ECE1, CHRM2, SNIP1, SUSD1, CPA2, SMIM19, HTR4, CFAP221, TBC1D16, TRIM26,
AP5Z1, PTRHD1, C1orf198, TSFM, MASTL, HECA, GPAM, SFTPD, DNM3, H2BC10, UBP1, MSN, ITPRID1, EPN3, CA5B, CCR7, ADAP2, SIAH3, C8orf82, JHY, PMEL, CLTB, JADE1, CTBS, PSEN2,
GCNT3, PCDHGC3, BIRC7, RGS1, CYP4A22, NXN, KCNN3, NT5C1B, PIK3C2B, PKP1, FCGBP, ZNF777, GPX1, USH2A, MYBL2, PRSS42P, CAD, CDKN2D, PNPLA3, MCC, NELFB, BPHL, HS3ST1, PHF10, MCTS1,
GMIP, GSTO1, SLC4A2, CENPL, XPO4, RBMS3, MYO6, FN1, TTC21A, FBXO44, IL20RA, BAZ2B, RADX, DCPH1, PXN, ACRBP, RANBP10, OSBPL6, SLC25A33, DNAJC12, FHDC1, DPY19L4, METTL6, DDX46, KLC3,
SLC7A10, BLZF1, TCF19, EIF2AK1, NYX, ITK, EFCAB9, TMEM204, CROT, H1-2, TAT, PARD3B, CTSK, CDH22, HHIPL1, RERE, SLC3A1, GGH, AGTR2, UBE2R2, EMILIN3, LOC728763, ATG2A, DNLZ, GAREM2,
SIGMAR1, FMC1, TGM1, TREH, NFKBIB, LIG1, CATSPER1
